HIST1H2AL
Homo sapiens, miEAA, miRTarBase mature

microRNAs (2):
- hsa-miR-34a-5p
- hsa-miR-10b-5p
